Organism: Homo sapiens
Source: Harmonizome dataset HMDB Metabolites of Enzymes
Set type: metabolite
Association: protein-metabolite associations by manual literature curation
Measurement: association by literature curation

Genes (34):
P4HB, MTTP, CETP, LPL, PNPLA4, PLB1, LIPF, CES1, APOB, APOA5, CEL, LIPE, MOGAT3, CPT2, SLC27A1, APOC3, DGAT1, MOGAT1, CPT1B, PNPLA3, MGLL, PNLIP, DGAT2, LIPA, APOA4,
CD36, PNLIPRP1, APOE, APOA1, MOGAT2, LIPG, PNLIPRP2, CPT1A, LIPC

Set: TG(22:4(7Z,10Z,13Z,16Z)/22:5(4Z,7Z,10Z,13Z,16Z)/22:5(4Z,7Z,10Z,13Z,16Z))
Link: http://www.hmdb.ca/metabolites/HMDB54839
